opsonization (GO:0008228)
Mus musculus, miEAA, GO Annotations indirect mature

microRNAs (6):
- mmu-miR-199a-5p
- mmu-miR-224-5p
- mmu-miR-669o-3p
- mmu-miR-669a-3p
- mmu-miR-669a-3-3p
- mmu-miR-3074-1-3p
